Organism: Homo sapiens
Source: PTMsigDB
Category: kinase substrate sites from in vitro kinase-to-phosphosite screens

Substrates and sites (98):
- MPST (mercaptopyruvate sulfurtransferase): S15; S17
- HUWE1 (HECT, UBA and WWE domain containing E3 ubiquitin protein ligase 1): T2889
- RETREG2 (reticulophagy regulator family member 2): S379
- GTF2F1 (general transcription factor IIF subunit 1): T389
- ALPP (alkaline phosphatase, placental): S114
- MNAT1 (MNAT1 component of CDK activating kinase): S279
- TES (testin LIM domain protein): T206
- VCL (vinculin): S290
- SRRM2 (serine/arginine repetitive matrix 2): S1102; S2398
- LMNA (lamin A/C): S390
- ARHGEF12 (Rho guanine nucleotide exchange factor 12): S1308
- FLAD1 (flavin adenine dinucleotide synthetase 1): S466
- WDR44 (WD repeat domain 44): S561
- RPAP1 (RNA polymerase II associated protein 1): S80
- RPLP2 (ribosomal protein lateral stalk subunit P2): S17
- MOCOS (molybdenum cofactor sulfurase): S530
- DIDO1 (death inducer-obliterator 1): S1019
- NEK9 (NIMA related kinase 9): S29
- COLGALT1 (collagen beta(1-O)galactosyltransferase 1): S607
- RAMAC (RNA guanine-7 methyltransferase activating subunit): S36
- HSPD1 (heat shock protein family D (Hsp60) member 1): S70
- GSS (glutathione synthetase): S415
- AFAP1 (actin filament associated protein 1): S264
- NSFL1C (NSFL1 cofactor): S272
- HNRNPD (heterogeneous nuclear ribonucleoprotein D): S190
- PTDSS2 (phosphatidylserine synthase 2): S16
- PRKAA2 (protein kinase AMP-activated catalytic subunit alpha 2): S176
- BIN1 (bridging integrator 1): S267
- RERE (arginine-glutamic acid dipeptide repeats): S679
- MEPCE (methylphosphate capping enzyme): S60; S69
- ATXN2L (ataxin 2 like): S111
- WAC (WW domain containing adaptor with coiled-coil): S422
- CDK9 (cyclin dependent kinase 9): T479
- LIMCH1 (LIM and calponin homology domains 1): T56
- HNRNPL (heterogeneous nuclear ribonucleoprotein L): S101
- PPFIBP1 (PPFIB scaffold protein 1): S846
- NBAS (NBAS subunit of NRZ tethering complex): S473
- ARHGAP12 (Rho GTPase activating protein 12): T230
- PPP1R35 (protein phosphatase 1 regulatory subunit 35): S45; S52
- CAMSAP2 (calmodulin regulated spectrin associated protein family member 2): S1292
- CBL (Cbl proto-oncogene): S900
- RTN4 (reticulon 4): S15
- O15320-8: S437; S442
- EML4 (EMAP like 4): S146
- NQO1 (NAD(P)H quinone dehydrogenase 1): S82
- RANBP10 (RAN binding protein 10): S313
- PKP4 (plakophilin 4): S314
- AHNAK (AHNAK nucleoprotein): S93
- NDRG3 (NDRG family member 3): S252; S272; T240
- CCDC86 (coiled-coil domain containing 86): S91
- SCRIB (scribble planar cell polarity protein): S504
- TOMM70 (translocase of outer mitochondrial membrane 70): S91; S96
- CNOT12 (CCR4-NOT transcription complex subunit 12): S1383; S601
- USP24 (ubiquitin specific peptidase 24): S2604
- TXLNG (taxilin gamma): S97
- WNK1 (WNK lysine deficient protein kinase 1): S1014
- CPNE3 (copine 3): S240
- RETREG3 (reticulophagy regulator family member 3): T112
- INF2 (inverted formin 2): T1206
- SERBP1 (SERPINE1 mRNA binding protein 1): S243
- TRIM25 (tripartite motif containing 25): S100
- EPRS1 (glutamyl-prolyl-tRNA synthetase 1): S886
- C11orf58 (chromosome 11 open reading frame 58): S17
- DCP1A (decapping mRNA 1A): S487
- DDX1 (DEAD-box helicase 1): S481
- THOC5 (THO complex subunit 5): S312
- LSR (lipolysis stimulated lipoprotein receptor): S308; T297
- HNRNPDL (heterogeneous nuclear ribonucleoprotein D like): S122
- GTPBP1 (GTP binding protein 1): S8; S12; S6
- DDX20 (DEAD-box helicase 20): T705
- SGTA (small glutamine rich tetratricopeptide repeat co-chaperone alpha): T81
- PSMD2 (proteasome 26S subunit ubiquitin receptor, non-ATPase 2): S16
- GIGYF2 (GRB10 interacting GYF protein 2): S236; T382
- AKT1 (AKT serine/threonine kinase 1): S62
- RBMX (RNA binding motif protein X-linked): S267; S195
- FIP1L1 (factor interacting with PAPOLA and CPSF1): T420
- XRCC6 (X-ray repair cross complementing 6): S6
- PSMC3 (proteasome 26S subunit, ATPase 3): S376
- FNBP4 (formin binding protein 4): T479
- FOXK1 (forkhead box K1): S445
- DENR (density regulated re-initiation and release factor): S73
- GATAD2B (GATA zinc finger domain containing 2B): S135; T120
- HNRNPU (heterogeneous nuclear ribonucleoprotein U): S252
- NCAPH (non-SMC condensin I complex subunit H): T49
- SF3B1 (splicing factor 3b subunit 1): S229; T223; T227
- PXN (paxillin): S302
- TRAFD1 (TRAF-type zinc finger domain containing 1): S327
- FADD (Fas associated via death domain): S194
- TOX4 (TOX high mobility group box family member 4): S152
- ZRANB2 (zinc finger RANBP2-type containing 2): S305
- SETD1A (SET domain containing 1A, histone lysine methyltransferase): S470
- DBNL (drebrin like): S232
- STRIP1 (striatin interacting protein 1): S335
- RWDD4 (RWD domain containing 4): S28
- PCBP1 (poly(rC) binding protein 1): S190
- CAMSAP1 (calmodulin regulated spectrin associated protein 1): S285
- ANKRD2 (ankyrin repeat domain 2): T320
- YTHDC1 (YTH N6-methyladenosine RNA binding protein C1): S308

Kinase: CDK9-CCNK
